# regulation of mitotic spindle organization

Organism: Saccharomyces cerevisiae S288C
Source: Gene Ontology annotations
Aspect: biological process
Evidence codes: IMP mutant phenotype

Any process that modulates the rate, frequency or extent of the assembly, arrangement of constituent parts, or disassembly of the microtubule spindle during a mitotic cell cycle.

Genes annotated directly (2):
- KAR3 (Kar3p): involved in, IMP PMID:25313961
- CIK1 (Cik1p): involved in, IMP PMID:25313961

Further genes annotated to more specific terms (5):
IPL1, SRM1, CLB4, CLB5, CLB3

Identifier: GO:0060236
Synonyms: regulation of mitotic spindle organisation
Parent terms: is a regulation of spindle organization
Regulates: regulates mitotic spindle organization
Child terms with annotated genes: regulation of mitotic spindle assembly (5)
